Kinase: CSNK1E (casein kinase 1 epsilon)
Species: Homo sapiens
Database: KEA3, mentha library
Content: binding partners from mentha

Interacting proteins (166):
AARSD1, ACACA, ADAM22, AHCYL1, AHCYL2, ANKRD49, ANKRD6, APC, APP, ARHGAP22, ARHGEF1, ATOH1, AXIN1, BAIAP2, BBS10, BHLHE41, BID, BMAL1, BTBD1, BYSL, CACNG2, CACNG4, CACNG5, CADM4, CAMKK1,
CCDC61, CCNA1, CEP128, CEP131, CEP162, CEP20, CEP290, CEP72, CLOCK, CLTC, CRY1, CRY2, CSNK1A1, CSNK1D, CSNK1E, CSNK2B, CTNNB1, CTNND1, CUL2, DBNDD2, DELEC1, DRICH1, DVL1, DVL2, DVL3,
ELAVL1, ELOB, ENTR1, FAM110A, FAM110B, FAM110C, FAM199X, FARP2, FBP1, FBXW11, FKBPL, FOXP2, FSBP, GAPVD1, GTF3C1, GTSE1, HES1, HMMR, HSP90AB1, HSPA8, JAK3, JUN, KAT7, KIAA0753, KIF2A,
KLHDC3, KLHL42, LDLRAD4, LPIN1, LRRK2, LTBR, MAPK9, MAVS, MCC, MDM2, MICU2, MIER1, MRPL4, MTA2, MTMR4, NCOA3, NR1D2, NTRK1, NXF2B, OCLN, OFD1, PCM1, PCMT1, PDE4DIP, PER1,
PER2, PER3, PNO1, POTEF, PPP1CA, PPP1CC, PPP1R14A, PPP2R5D, PPP2R5E, PPP6R3, PRDX4, PRKAR2A, PRKAR2B, PRKD2, PRMT5, PSMD2, PTBP3, PTPRD, RAD54B, RASAL2, RBX1, REST, RIPK4, RNF43, RORA,
RORC, RP2, RPS4Y2, SACK1B, SACK1D, SACK1H, SAV1, SEC13, SEC16A, SGO2, SMARCD1, SNX22, SNX24, SPICE1, SSMEM1, STK3, STOX2, TAFAZZIN, TAOK1, TEX264, TIAM1, TNFRSF1A, TNS2, TP53, TRA2A,
TRAF3, TRIM3, UBE2S, UNC45A, UQCC1, USP9X, USP9Y, VPS13B, WDR5, WDR90, XPO1, YWHAH, ZMYND8, ZNF227, ZNF618, ZSWIM8
